Transcription factor: HNF1A (HNF1 homeobox A)
Species: Homo sapiens
Database: ChEA3, ARCHS4 co-expression library
Content: the 300 genes whose expression follows the factor's most closely across public RNA-seq samples

Co-expressed genes (300):
E2F4P1, KCNMB1, DNAJC19P2, HNF4A, ARIH2OS, FSHB, ZBED1P1, PRKACG, ABCD1P5, F2, ASGR1, SEMA4G, FGF6, ABCG8, FTH1P10, FTH1P23, SERPINF2, FGF21, CBX3P9, FGFR4, ABCC6, MLXIPL, OR10J3, VIL1, AHSG,
DDX18P6, GUSBP3, PROC, ITIH2, ASGR2, EFNA2, SERPIND1, NR1I2, MST1, FOXA3, MOS, RRM2P2, PTENP1, SLC39A5, ATP5MC1P3, MST1P2, IHH, NR1H4, PTCHD3, ITIH3, COX5AP2, DUSP9, RPL6P27, WNT9B, SLC28A1,
HPN, AGMAT, EPO, GJB1, A1CF, C2, FOXA2, SERPINA1, APOB, EPS8L3, HAP1, RPL38, SLC51A, APOH, DNAJC22, TF, TRIM15, CREB3L3, AMBP, SLC22A9, FABP1, AGT, PRODH2, HYAL1, PAH,
THPO, KLB, ANKS4B, C5, HMGA1P3, ETFB, PEX12P1, MTTP, CHDH, IL22RA2, CATSPER2, DHH, NAT2, CYP4F12, FTCD, USH1C, SERPINA9, KHK, RPL6P29, SLC38A3, PBLD, PRAP1, COL27A1, CBX3P4, F7,
AGXT, G6PC1, SERPINA11, ALB, TM4SF5, GNRHR2, CASP12, SERPINA10, BPIFB2, KRT18P3, SLC7A9, F10, CA5A, MOGAT2, CFI, TMEM45B, CDHR2, PCK2, SELENOP, RAB17, SOCS5P4, SLC15A1, ATF4P4, SLC5A9, ABCC6P1,
FMO5, APOC4-APOC2, BCL2L15, VTN, SLC13A5, STAP2, OR4D11, HGD, CTSLP6, SPC25, HDAC1P1, ABCG5, SMLR1, CBX3P1, GPC3, CDHR5, AMN, CLRN3, SGK2, AKR1B1P2, ARL6IP1P2, APOM, NPM1P48, GLYCTK, SERPINA5,
BAIAP2L2, ACY1, A1BG, SHH, MAGEA11, ALDOB, CXCR5, VDAC1P1, F5, TM6SF2, CES2, PMS2, CYP4F2, ANG, IFNL3, SLC22A7, RNF128, CNKSR3, BHMT2, DPPA2, RBP4, NOTUM, TMEM37, CCL16, SULT2A1,
AS3MT, TMEM82, PCK1, RHBG, MAT1A, TMEM176A, MSH4, NPC1L1, PSPN, PIPOX, ITIH1, GLTPD2, MS4A10, MRPS17P1, GJB7, ADH6, MTATP8P2, ABCC2, HMGA1P8, ARHGEF16, F11, SP5, SLC10A2, UPB1, ABCC12,
DDC, TNXA, SLC28A2, HSD17B2, ERBB3, GCNT3, SLC67A1-AS, XPNPEP2, PTPRH, HKDC1, ISX, NR0B2, PRR15L, C3, GYS2, CIDEB, CDH17, HK1, QPRT, ENTPD5, CYP2C19, IL22RA1, MSN, SERPINA7, TMEM176B,
DQX1, MUC13, GBP7, ORM2, C4A, CEACAM1, MORN3, FOXL2, SARDH, MSH5, ACSM2B, CYP3A5, SERPINA4, PLA2G12B, PIPSL, GOLT1A, SLC27A5, NR5A2, MTPN, CD82, SLC22A2, GPX2, GML, LAMB4, CTSLP1,
RIPPLY3, EEF1GP8, EPS8L2, MEP1AP4, MYO1A, MOGAT3, MISP, SLC23A1, SPACA9, DPEP1, MATN3, PLG, SLC67A1, AGFG2, CHP2, KRT18P1, BDH1, VDAC1P11, MEP1A, AFMID, KRTAP5-14P, HGFAC, TRIM60P10Y, NMTRS-TGA3-1, IGHD1-1,
IGHD1-14, IGHD1-20, IGHD1-26, IGHD1-7, IGHD1OR15-1A, IGHD1OR15-1B, IGHD2-21, IGHD4-11, IGHD4-17, IGHD4-23, IGHD4-4, IGHD4OR15-4A, IGHD4OR15-4B, IGHD5-12, IGHD5-18, IGHD5-24, IGHD5-5, IGHD5OR15-5A, IGHD5OR15-5B, IGHD6-13, IGHD6-19, IGHD6-25, IGHD6-6, IGHD7-27, IGHVIII-22-2
